Organism: Drosophila melanogaster
Source: TFLink, small- and large-scale evidence

Targets (27):
enok, gus, PNPase, Gprk2, SC35-RB, eRF3, eIF2Bbeta, SWIP, CG8617, gek, Pten, mtSSB, CG3253, Tcs5, CG1233, SC35, CG4049, Cdc5, Toll-7, CG1275, CHMP2B, CG5339, Lpt, CG9915, enok-RA,
Elp5, Ugalt

Transcription factor: Dmel\CG18764 (uncharacterized protein)
